GO term: induction of bacterial agglutination
Species: Rattus norvegicus
Database: Gene Ontology annotations
Description: Any process in which infecting bacteria are clumped together by a host organism.
Identifier: GO:0043152
Parent terms: is a antibacterial humoral response
Aspect: biological process
Evidence codes: IEA electronic annotation; ISO sequence orthology

Genes annotated directly (3):
- Fga (fibrinogen alpha chain): involved in, ISO
- Fgb (fibrinogen beta chain): involved in, IEA; ISO
- Spon2 (spondin 2): acts upstream of or within, ISO

Shown not to apply (1):
- Rnase2 (ribonuclease A family member 2): involved in, ISO
